Diacylglycerol kinase zeta (DGKZ)
Therapeutic Target Database, clinical trial target

Gene: DGKZ
Synonyms: DAG kinase zeta; Diglyceride kinase zeta; DGK-zeta
Class: Kinase
EC number: EC 2.7.1.107
Function: Diacylglycerol kinase that converts diacylglycerol/DAG into phosphatidic acid/phosphatidate/PA and regulates the respective levels of these two bioactive lipids (PubMed:9159104, PubMed:15544348, PubMed:18004883, PubMed:19744926, PubMed:22108654, PubMed:22627129, PubMed:23949095). Thereby, acts as a central switch between the signaling pathways activated by these second messengers with different cellular targets and opposite effects in numerous biological processes (PubMed:9159104, PubMed:15544348, PubMed:18004883, PubMed:19744926, PubMed:22108654, PubMed:22627129, PubMed:23949095). Also plays an important role in the biosynthesis of complex lipids (Probable). Does not exhibit an acyl chain-dependent substrate specificity among diacylglycerol species (PubMed:9159104, PubMed:19744926, PubMed:22108654). Can also phosphorylate 1-alkyl-2-acylglycerol in vitro but less efficiently and with a preference for alkylacylglycerols containing an arachidonoyl group (PubMed:15544348, PubMed:19744926, PubMed:22627129). The biological processes it is involved in include T cell activation since it negatively regulates T-cell receptor signaling which is in part mediated by diacylglycerol (By similarity). By generating phosphatidic acid, stimulates PIP5KIA activity which regulates actin polymerization (PubMed:15157668). Through the same mechanism could also positively regulate insulin-induced translocation of SLC2A4 to the cell membrane (By similarity). {ECO:0000250|UniProtKB:Q80UP3, ECO:0000269|PubMed:15157668, ECO:0000269|PubMed:15544348, ECO:0000269|PubMed:18004883, ECO:0000269|PubMed:19744926, ECO:0000269|PubMed:22108654, ECO:0000269|PubMed:22627129, ECO:0000269|PubMed:23949095, ECO:0000269|PubMed:9159104, ECO:0000305|PubMed:8626588}.; [Isoform 1]: Regulates RASGRP1 activity. {ECO:0000269|PubMed:11257115}.; [Isoform 2]: Does not regulate RASGRP1 activity. {ECO:0000269|PubMed:11257115}.

Drugs by highest clinical status
Phase 1/2: ASP1570
